Organism: Sus scrofa
Source: Gene Ontology annotations
Aspect: biological process
Evidence codes: IEA electronic annotation

Genes annotated directly (3):
- CLEC12B (C-type lectin domain family 12 member B): involved in, IEA
- PTPRT (protein tyrosine phosphatase receptor type T): involved in, IEA
- SH2B3 (SH2B adaptor protein 3): involved in, IEA

Further genes annotated to more specific terms (11):
- SOCS2 (suppressor of cytokine signaling 2)
- LEPROT (leptin receptor overlapping transcript)
- PIAS2 (protein inhibitor of activated STAT 2)
- NF2 (NF2, moesin-ezrin-radixin like (MERLIN) tumor suppressor)
- PIAS4 (protein inhibitor of activated STAT 4)
- PIAS3 (protein inhibitor of activated STAT 3)
- ADIPOR1 (adiponectin receptor 1)
- PTPRC (protein tyrosine phosphatase receptor type C)
- PTPN2 (protein tyrosine phosphatase non-receptor type 2)
- PIAS1 (protein inhibitor of activated STAT 1)
- BCL3 (BCL3 transcription coactivator)

GO term: negative regulation of receptor signaling pathway via STAT
Any process that stops, prevents or reduces the frequency, rate or extent of receptor signaling via STAT.
Identifier: GO:1904893
Synonyms: down regulation of kinase activated-STAT cascade; down regulation of kinase-STAT cascade; down regulation of STAT cascade; down regulation of STAT signalling pathway; down-regulation of kinase activated-STAT cascade; down-regulation of kinase-STAT cascade
Parent terms: is a negative regulation of signal transduction; is a regulation of receptor signaling pathway via STAT
Regulates: negatively regulates cell surface receptor signaling pathway via STAT
Child terms with annotated genes: negative regulation of receptor signaling pathway via JAK-STAT (12)
